Organism: Rattus norvegicus
Source: Gene Ontology annotations
Aspect: biological process
Evidence codes: IBA biological aspect of ancestor; IEA electronic annotation; IMP mutant phenotype; ISO sequence orthology; ISS sequence or structural similarity

Genes annotated directly (5):
- Tnf (tumor necrosis factor): involved in, IMP PMID:23982745
- Lpin1 (lipin 1): involved in, IMP PMID:21715287
- Tmem98 (transmembrane protein 98): involved in, ISS; IEA; ISO
- Jam2 (junctional adhesion molecule 2): involved in, ISO
- Tnfrsf21 (TNF receptor superfamily member 21): involved in, IBA; IEA; ISO

Genes annotated directly: acts upstream of or within, ISO (6):
Fig4, Eif2ak3, Ctsc, Mtmr2, Pten, Ifng

GO term: negative regulation of myelination
Any process that stops, prevents, or reduces the frequency, rate or extent of the formation of a myelin sheath around nerve axons.
Identifier: GO:0031642
Synonyms: down regulation of myelination; down-regulation of myelination; downregulation of myelination
Parent terms: is a regulation of myelination; is a negative regulation of nervous system process; is a negative regulation of cellular process
Regulates: negatively regulates myelination
